Gene list: PMC8155540-Table 1.xlsx-Down FSKvC-Gene Symbol
Species: Homo sapiens
Database: Enrichr library Rummagene signatures
Study: PMC8155540
Set type: gene sets mined from supplementary tables of open-access papers
Resource: https://rummagene.com/

Labelled down (983):
AARS1, AASDHPPT, AASS, ABCE1, ABCF2, ABCF2-H2BK1, ABCG2, ABHD12B, ABHD18, ABHD6, ACACA, ACAT1, ACAT2, ACER3, ACOT13, ACOT7, ACOX1, ACOX2, ACP2, ACTR1A, ACTR6, ACVR1B, ADAM22, ADAMTSL4, ADCY1,
ADGRG1, ADI1, ADRM1, ADSL, AGPAT5, AIFM1, AIMP2, AJAP1, AJUBA, AKR1B10, AKR1B15, AKTIP, ALDH3B2, ALDH6A1, ALMS1, ALX1, ALYREF, ANAPC10, ANAPC4, ANAPC7, ANGEL2, ANK3, ANKEF1, ANKRD6, ANXA6,
ANXA8, ANXA8L1, AP1M2, AP1S1, AP1S3, AP2A2, AP2M1, AP5M1, APEX1, APMAP, ARGLU1, ARHGAP11A, ARHGAP26, ARHGAP28, ARHGAP35, ARHGAP8, ARL15, ARL2, ARMC6, ARPC4, ARRB1, ARRB2, ARSB, ASF1A, ASNS,
ATAD2, ATP1B3, ATP2A3, ATP5F1D, ATP5MC3, ATP5ME, ATP5MG, ATP5MGL, ATPAF1, ATPSCKMT, B3GALNT2, B4GALT6, BAG2, BANF1, BCAT1, BCAT2, BCCIP, BCKDHB, BCL2L1, BCL2L13, BMAL2, BMP4, BORA, BRMS1L, BTBD3,
BTG2, BUB1, BUB1B, BUD23, C1QBP, C2CD5, CA12, CA2, CAB39L, CABIN1, CABLES1, CACYBP, CALM2, CAMK2N1, CARMIL1, CARS1, CASD1, CASK, CASP14, CASP2, CASP3, CAT, CCBE1, CCDC126, CCDC141,
CCDC169, CCDC18, CCDC34, CCDC88A, CCDC88C, CCL28, CCNA2, CCNB1, CCND1, CCT5, CCT8, CD99, CDC20, CDC25A, CDC7, CDCA7, CDH18, CDK14, CDK4, CDKN2A, CDKN3, CEACAM1, CEACAM5, CEACAM6, CEACAM7,
CEMIP2, CENPF, CENPL, CENPN, CEP120, CEP135, CEP78, CHAC1, CHAMP1, CHCHD3, CHPT1, CHTOP, CIP2A, CISD1, CISD2, CKAP2, CKAP2L, CLCN5, CLDN6, CLDN7, CLMP, CLN6, CNDP2, CNN2, CNN3,
CNTN4, COA6, COA7, COL12A1, COMMD4, COMMD7, COPRS, COQ10B, COQ3, CORO1A, COX20, COX6B1, COX6C, COX7B, COX8A, CPNE8, CPSF6, CRAT, CREB3L3, CRY1, CSE1L, CSF3R, CSRP2, CTDSPL, CTPS1,
CTSL, CTSV, CYC1, CYCS, CYP20A1, CYP51A1, CYSTM1, DAG1, DARS2, DBF4, DBI, DCAKD, DCBLD1, DCLRE1A, DCTD, DCTPP1, DCUN1D4, DCUN1D5, DDT, DDTL, DDX39A, DENND6A, DEPDC1, DHCR24, DHCR7,
DHFR, DHFR2, DHX9, DIS3L, DLD, DLG3, DLGAP5, DMAC1, DMD, DMKN, DNAJC6, DNAJC7, DNMT3B, DNMT3L, DNPEP, DNPH1, DNTTIP1, DOLK, DPH6, DPY19L1, DPYSL2, DTL, DUT, DZIP1, E2F5,
EBAG9, EBP, EBPL, ECHS1, EEF1E1, EEF2KMT, EFNA5, EIF1AX, EIF1AY, EIF2B3, EIF3J, EIF4EBP1, EIF5A, EIF5AL1, ELOC, ELOVL5, EMC8, EML5, ENAH, ENC1, ENDOG, ENO1, ENOPH1, EOGT, EPB41L2,
EPCAM, EPHX1, EPPK1, EPS8, ERCC4, ERH, ESCO2, ETFDH, ETS2, EXOSC8, EXTL2, F3, FADS2, FAH, FAIM, FAM13B, FAM53B, FAM86B1, FAM86B2, FARSB, FASTKD2, FAT1, FDFT1, FERMT1, FH,
FHOD3, FIGN, FIGNL2, FKBP4, FKTN, FNIP2, FOXK2, FOXM1, FOXO4, FPGT, FSCN1, FSD1L, FXN, FYB1, FZD5, G6PC3, G6PD, GALNT7, GART, GAS2L3, GATD3, GCNT2, GINS1, GJC1, GLS,
GLUD1, GLUD2, GNPDA1, GOLIM4, GON7, GOT1, GOT2, GPAM, GRAMD2A, GREB1L, GRWD1, GSDME, GSS, GSTM3, GTF2A2, GTF2H2, GTF2H2C, GTF2H2C_2, GTPBP10, GTPBP8, GUCA2A, GUCY1A2, H1-5, H2AC21, H2AC25,
H2AC4, H2AC7, H2AC8, H2AZ1, H2AZ2, H2BC13, H2BC5, H3C13, H3C14, H3C15, H3C2, H4C1, H4C11, H4C12, H4C13, H4C14, H4C15, H4C16, H4C2, H4C3, H4C4, H4C5, H4C6, H4C8, H4C9,
HACD2, HACD3, HADH, HCCS, HDGF, HELLS, HERC6, HLTF, HMGA1, HMGB1, HMGB2, HMGCS1, HMGN2, HNRNPAB, HNRNPD, HNRNPDL, HNRNPM, HOMER1, HPRT1, HSBP1, HSD17B10, HSPA9, HSPD1, HSPE1, HUNK,
HYLS1, IARS1, IDE, IDH1, IFITM1, IFITM2, IFITM3, IMP4, INA, INTS13, INTS7, IPO5, IRAK1BP1, ISYNA1, ITPK1, ITSN1, JADE1, JADE2, JDP2, KANSL1L, KDM4A, KHDC1, KHDC1L, KHDRBS1, KIF15,
KIF18A, KIF20A, KIF23, KIF4A, KIF4B, KIFBP, KIFC1, KLHL23, KLHL9, KPNA2, LACTB2, LARP1, LBR, LDAH, LDLRAD3, LEPROTL1, LHFPL2, LIAS, LIN28A, LIN7C, LMAN2L, LMNB1, LMO7, LPCAT3, LPGAT1,
LRIG3, LRPAP1, LRRC40, LRRCC1, LRRN1, LSM4, LSM6, LY6E, LYRM2, LYRM7, MAGI1, MAK16, MALSU1, MAP4K4, MAP7D3, MAPK3, MAPK8, MAPKAPK3, MARK1, MARVELD2, MAST2, MAT2A, MBOAT2, MCCC2, MCRS1,
MCUR1, MDC1, MDFIC, MECR, MED12L, MERTK, METAP1, METTL4, MFHAS1, MFN2, MGA, MICA, MICB, MICOS10, MIS12, MLXIP, MMAB, MMACHC, MMD, MOB4, MOCS1, MORC4, MPI, MPP1, MPV17L2,
MRAS, MRPL13, MRPL15, MRPL16, MRPL2, MRPL22, MRPL34, MRPL36, MRPL40, MRPL47, MRPS12, MRPS16, MRPS17, MRPS2, MRPS23, MRPS25, MRS2, MSI2, MSMO1, MTCH2, MTERF1, MTERF3, MTHFD1, MTHFD2, MTHFS,
MTPAP, MTRFR, MUC3A, MUC3B, MYBL2, MYL11, MYL9, NAA11, NAA20, NAA40, NAA50, NAMPT, NARS1, NAT10, NAXE, NBN, NCAM1, NCAPG, NCAPH, NCBP1, NCOA1, NCOA4, NCOA5, NCOA7, NDC80,
NDUFA5, NDUFAF4, NDUFAF5, NDUFAF6, NDUFB11, NDUFB2, NDUFB5, NDUFB6, NDUFB8, NDUFB9, NDUFS6, NDUFV1, NECTIN1, NEIL3, NEMP1, NETO2, NFE2L2, NHEJ1, NHLRC3, NID1, NIP7, NIPSNAP2, NKIRAS2, NLRP2, NLRP7,
NME4, NOC3L, NOP16, NR2C1, NR2F2, NREP, NRSN2, NSD2, NSDHL, NSMAF, NSMCE4A, NT5C3B, NTAN1, NUAK1, NUDT3, NUDT4, NUDT5, NUP107, NUP155, NUP160, NUP188, NUP210, NUPR1, NUSAP1, NUTF2,
OCLN, OLFML1, ONECUT2, OR8G1, ORC5, ORC6, OSBPL3, OSGIN2, OTUD6B, PAICS, PAK1IP1, PARP1, PARPBP, PATJ, PATZ1, PCBD2, PCCB, PCGF5, PCGF6, PCK2, PCNT, PDCD2L, PDCL3, PDGFA, PDHB,
PDZD2, PEBP1, PGAM1, PGAM4, PGC, PHACTR2, PHC1, PHF11, PHGDH, PHLPP2, PHTF2, PIAS2, PIGW, PIK3R3, PIP5K1B, PKD2, PKP4, PLCE1, PLEK2, PLK1, PLPP3, PLS1, PLXNA2, PMP22, PNP,
PNPT1, POLA1, POLR1A, POLR2E, POLR2L, POLR3G, PPARGC1B, PPIF, PPIL1, PPM1G, PQBP1, PRDM6, PRDX3, PREPL, PRKACB, PRKAR1B, PRKDC, PRMT1, PRMT3, PRMT9, PROSER1, PRPF19, PRPS1, PRSS22, PSAT1,
PSG1, PSG3, PSG4, PSG6, PSG7, PSG8, PSG9, PSIP1, PSMA3, PSMB9, PSMC4, PSMC5, PSMD11, PSMD6, PSME3, PSMG1, PTBP2, PTCD2, PTGES3, PTGFRN, PTMS, PTPA, PTPN1, PTPN14, PTPN4,
PTPRG, PTPRU, PTTG1, PTTG2, PTTG3P, PUF60, PUS7, PXK, PXMP2, PYM1, QSOX2, RADX, RAN, RANBP1, RANBP3, RAP1GDS1, RASSF2, RAVER2, RBBP4, RBM3, RBM38, RBM45, RCAN1, RCL1, RDH10,
RFT1, RFXAP, RGL1, RHBDD2, RIPOR1, RNF115, RNF128, RNF150, RNF19B, RNF34, RNPS1, RPF1, RPP30, RPP40, RPUSD3, RRM2B, RUVBL1, RXYLT1, S100A10, SAA1, SAA2, SAAL1, SAE1, SAP30L, SARM1,
SAXO6, SCAF11, SCARA3, SCD, SCLY, SCOC, SEH1L, SEL1L3, SELENOI, SEMA6D, SENP1, SEPHS1, SEPHS2, SERPINF1, SESN3, SF3B5, SFPQ, SFXN4, SGCB, SH2D4A, SHISA5, SHMT2, SIPA1L2, SIRAL1, SIRT1,
SKA2, SLBP, SLC12A2, SLC15A4, SLC16A1, SLC16A10, SLC16A6, SLC19A3, SLC1A3, SLC1A4, SLC1A5, SLC20A1, SLC25A13, SLC25A33, SLC34A2, SLC35D1, SLC38A1, SLC39A14, SLC48A1, SLC5A6, SLC6A9, SLC7A11, SLC7A6, SLC7A7, SLF1,
SLIRP, SMAGP, SMARCD1, SMURF2, SNAPC1, SNRPB, SNRPD3, SNRPF, SNX2, SNX24, SORBS2, SPA17, SPAG5, SPDL1, SPECC1, SPECC1L, SPEN, SRD5A3, SREBF2, SRM, SRP9, SRPK1, SRR, SRRT, SRSF10,
SRSF3, SRSF7, SSBP3, SSRP1, SSX2IP, ST3GAL5, STAG1, STARD7, STAU1, STAU2, STC2, STIL, STK39, STPG1, STXBP4, SULT1A1, SULT1A2, SULT1A3, SULT1A4, SUMO3, SUN3, SYDE2, SYNPO, TACC3, TACSTD2,
TADA2A, TADA3, TAF10, TALDO1, TAPBPL, TAS2R14, TBCCD1, TBL1X, TBL1XR1, TBL1Y, TCERG1, TCF7L1, TEAD4, TEKT5, TERF1, TFAM, TFB1M, TFCP2L1, TFDP1, TFDP3, TGFBR1, THEM4, THOC1, TIGAR, TIMM10B,
TIMM13, TIMM23, TIMM23B, TIMM50, TIPIN, TJP1, TLCD1, TLCD5, TM7SF3, TMC5, TMEM106C, TMEM120A, TMEM135, TMEM139, TMEM147, TMEM154, TMEM170A, TMEM191B, TMEM191C, TMEM192, TMEM267, TMEM38B, TMEM41A, TMEM97, TMEM9B,
TMPO, TMPRSS13, TOE1, TOMM22, TOMM5, TP63, TPM2, TPX2, TRA2A, TRAK2, TRAP1, TRAPPC2L, TRERF1, TRIM17, TRIM32, TRIM37, TRIML1, TRMT10A, TRMT11, TRMT6, TRNT1, TSLIG3B, TSNAX, TTC39B, TTC9,
TTN, TUBD1, TUBE1, TXNL4A, U2AF1, U2AF2, UBE2E2, UBE2G2, UBE2S, UCHL3, UHRF1, ULBP1, ULBP2, ULBP3, UQCRFS1, UQCRFS1P1, UQCRH, UQCRHL, UQCRQ, URM1, UROS, USP21, USP7, UTP14A, UTP14C,
VANGL1, VBP1, VDAC3, VLDLR, VMA21, WASF1, WDR19, WDR4, WDR74, WDR77, WSCD1, XPO5, XPOT, XRCC3, YAP1, YARS1, ZBTB26, ZBTB8A, ZC3HAV1, ZDHHC17, ZDHHC3, ZMYND11, ZNF35, ZNF423, ZNF639,
ZNF664, ZNG1A, ZNG1B, ZNG1C, ZNG1E, ZNG1F, ZNRF3, ZWILCH
